# Cholestasis progressive familial intrahepatic 3

Organism: Homo sapiens
Source: Enrichr library Rare Diseases AutoRIF Gene Lists
Set type: genes associated with a disease
Resource: https://amp.pharm.mssm.edu/geneshot/

Genes (60):
ABCB1, ABCB11, ABCB4, ABCC2, ABCC4, ABCD4, ABCG8, ABO, ALB, APOE, ARC, ATP11C, ATP7A, ATP7B, ATP8B1, BAAT, CARM1, CD46, CDC50A, CDC50B, CFTR, CIC, CLDN1, CYP27A1, CYP3A4,
CYP3A5, CYP7A1, DCD, EPCAM, EPHX1, FGF19, GAN, HCCS, HSD3B7, HSPA8, ITCH, JAG1, LAMP2, LGR5, MARCO, MARS1, MOK, MYO5B, NOTCH2, NR1H4, PGP, PKHD1, POLE, RAB11A, RACK1,
RELA, REN, SERPINA1, SLC1A2, SLC2A1, SLCO1B3, TG, TJP2, VIP, VPS33B
